Organism: Mus musculus
Source: miEAA, miRPathDB GO Biological process mature

microRNAs (7):
mmu-miR-23b-3p mmu-miR-23a-3p mmu-miR-532-5p mmu-miR-511-5p mmu-miR-582-5p mmu-miR-135a-5p mmu-miR-135b-5p

microRNA set: limb development
